Organism: Candida albicans SC5314
Source: Gene Ontology annotations
Aspect: cellular component
Evidence codes: IEA electronic annotation

Genes annotated directly (1):
- RIB4: part of, IEA

GO term: riboflavin synthase complex
An flavoprotein that catalyzes the reaction the breakdown of dimethyl(ribityl)lumazine to form riboflavin and ribitylamino-amino-dihydroxypyrimidine.
Identifier: GO:0009349
Parent terms: is a transferase complex
